Organism: Drosophila melanogaster
Source: Gene Ontology annotations
Aspect: molecular function
Evidence codes: IDA direct assay

Genes annotated directly (1):
- angel (angel): enables, IDA PMID:36180430

GO term: RNA 2'-phosphatase activity
Catalysis of the reaction: H2O + a 3'-end 2'-phospho-ribonucleotide-RNA = a 3'-end ribonucleotide-RNA + phosphate.
Identifier: GO:0160273
Synonyms: Ribonucleic acid 2'-phosphatase activity; RNA 2'-Pase activity
Parent terms: is a phosphatase activity; is a catalytic activity, acting on RNA
